Organism: Caenorhabditis elegans
Source: Gene Ontology annotations
Aspect: cellular component
Evidence codes: IBA biological aspect of ancestor; IEA electronic annotation

Genes annotated directly (2):
- piga-1 (PIGA GPI anchor biosynthesis domain-containing protein): part of, IEA; IBA
- pigc-1 (Phosphatidylinositol N-acetylglucosaminyltransferase subunit C): part of, IBA

GO term: glycosylphosphatidylinositol-N-acetylglucosaminyltransferase (GPI-GnT) complex
An enzyme complex that catalyzes the transfer of GlcNAc from UDP-GlcNAc to an acceptor phosphatidylinositol, the first step in the production of GPI anchors for cell surface proteins. The complex contains PIG-A, PIG-C, PIG-H, PIG-Q, PIG-P, and DPM2 in human, and Eri1p, Gpi1p, Gpi2p, Gpi15p, Gpi19p, and Spt14p in budding yeast.
Identifier: GO:0000506
Synonyms: GPI-GlcNAc transferase complex; GPI-GnT complex; GPI-N-acetylglucosaminyltransferase complex
Parent terms: is a membrane protein complex; is a endoplasmic reticulum protein-containing complex; is a transferase complex; part of endoplasmic reticulum membrane
